Organism: Canis lupus familiaris
Source: Gene Ontology annotations
Aspect: biological process
Evidence codes: IBA biological aspect of ancestor; IEA electronic annotation; ISS sequence or structural similarity

Genes annotated directly (3):
- KLRD1 (killer cell lectin like receptor D1): involved in, IBA; IEA; ISS
- PLCG2 (phospholipase C gamma 2): involved in, IEA
- SYK (spleen associated tyrosine kinase): involved in, IEA

Genes annotated directly: involved in, IBA; IEA (4):
- LOC100683252 (C-type lectin domain family 9 member A-like)
- A0A8I3PNS2
- LOC119866326 (NKG2-A/NKG2-B type II integral membrane protein-like)
- A0A8I3PXC6

GO term: stimulatory C-type lectin receptor signaling pathway
The series of molecular signals initiated by the binding of C-type lectin to its receptor on the surface of a target cell, and resulting in cellular activation.
Identifier: GO:0002223
Synonyms: stimulatory C-type lectin receptor signalling pathway
Parent terms: is a innate immune response activating cell surface receptor signaling pathway; is a cellular response to lectin
